Transcription factor: RARA (retinoic acid receptor alpha) (part 3 of 4)
Species: Homo sapiens
Database: TFLink, small- and large-scale evidence

Targets, continued:
MRPL2, MRPL20, MRPL21, MRPL24, MRPL27, MRPL28, MRPL3, MRPL30, MRPL32, MRPL33, MRPL34, MRPL35, MRPL36, MRPL37, MRPL38, MRPL39, MRPL4, MRPL40, MRPL41, MRPL42, MRPL43, MRPL44, MRPL45, MRPL46, MRPL47,
MRPL48, MRPL49, MRPL50, MRPL51, MRPL52, MRPL53, MRPL54, MRPL55, MRPL57, MRPL58, MRPL9, MRPS10, MRPS11, MRPS12, MRPS14, MRPS15, MRPS16, MRPS17, MRPS18A, MRPS18B, MRPS18C, MRPS2, MRPS21, MRPS22, MRPS23,
MRPS24, MRPS25, MRPS26, MRPS27, MRPS28, MRPS30, MRPS31, MRPS33, MRPS34, MRPS35, MRPS5, MRPS6, MRPS7, MRPS9, MRRF, MRS2, MRTFA, MRTFB, MRTO4, MS4A13, MS4A14, MS4A7, MSANTD2, MSANTD3, MSANTD4,
MSH2, MSH3, MSH4, MSH5, MSH6, MSI1, MSI2, MSL1, MSL2, MSL3, MSLN, MSMO1, MSMP, MSN, MSRA, MSRB1, MSRB2, MSRB3, MST1, MST1R, MSTO1, MSX1, MT-ATP6, MT-ATP8, MT-CO1,
MT-CO2, MT-CO3, MT-CYB, MT-ND1, MT-ND2, MT-ND3, MT-ND4, MT-ND4L, MT-ND5, MT-ND6, MT1A, MT1E, MT1F, MT1G, MT1H, MT1M, MT1X, MT2A, MT3, MTA1, MTA2, MTA3, MTAP, MTARC1, MTARC2,
MTBP, MTCH1, MTCH2, MTCL1, MTCL2, MTCL3, MTCP1, MTDH, MTERF1, MTERF2, MTERF3, MTERF4, MTF1, MTF2, MTFMT, MTFP1, MTFR1, MTFR1L, MTFR2, MTG1, MTG2, MTHFD1, MTHFD1L, MTHFD2, MTHFD2L,
MTHFR, MTHFS, MTHFSD, MTIF2, MTIF3, MTLN, MTM1, MTMR1, MTMR10, MTMR11, MTMR12, MTMR14, MTMR2, MTMR3, MTMR4, MTMR9, MTNAP1, MTO1, MTOR, MTPN, MTR, MTRES1, MTREX, MTRF1, MTRF1L,
MTRFR, MTRR, MTSS1, MTTP, MTURN, MTUS1, MTX1, MTX2, MUC1, MUC12, MUC20, MUC3A, MUC4, MUC5AC, MUC5B, MUC6, MUL1, MUS81, MUTYH, MVB12A, MVB12B, MVD, MVK, MVP, MX1,
MX2, MXD1, MXD3, MXD4, MXI1, MXRA7, MXRA8, MYADM, MYB, MYBBP1A, MYBL1, MYBL2, MYBPC1, MYBPC2, MYBPH, MYBPHL, MYC, MYCBP, MYCBP2, MYCL, MYCN, MYD88, MYDGF, MYEOV, MYG1,
MYH10, MYH11, MYH6, MYH7B, MYH9, MYL11, MYL12A, MYL12B, MYL3, MYL5, MYL6, MYL6B, MYLIP, MYLK, MYLK2, MYLK4, MYNN, MYO10, MYO15A, MYO15B, MYO18A, MYO18B, MYO19, MYO1A, MYO1B,
MYO1C, MYO1E, MYO1F, MYO1G, MYO3A, MYO5A, MYO5B, MYO5C, MYO6, MYO7A, MYO7B, MYO9A, MYO9B, MYOCD, MYOCOS, MYOM1, MYOM2, MYOM3, MYORG, MYOZ3, MYPOP, MYRF, MYSM1, MYT1L, MYZAP,
MZB1, MZF1, MZT1, MZT2A, MZT2B, N4BP1, N4BP2, N4BP2L1, N4BP2L2, N4BP3, NAA10, NAA15, NAA16, NAA20, NAA25, NAA30, NAA35, NAA38, NAA40, NAA50, NAA60, NAA80, NAAA, NAALAD2, NAALADL1,
NAALADL2, NAB1, NAB2, NABP1, NABP2, NACA, NACAD, NACC1, NACC2, NADK, NADK2, NADSYN1, NAE1, NAGA, NAGK, NAGLU, NAGPA, NAGS, NAIF1, NAIP, NAMPT, NANOGP8, NANOS1, NANOS3, NANP,
NANS, NAP1L1, NAP1L4, NAPA, NAPB, NAPEPLD, NAPG, NAPRT, NARF, NARS1, NARS2, NAT1, NAT10, NAT14, NAT8, NAT9, NATD1, NAV1, NAV2, NAXD, NAXE, NBAS, NBEA, NBEAL1, NBEAL2,
NBL1, NBN, NBPF1, NBPF11, NBPF12, NBPF14, NBPF15, NBPF19, NBPF26, NBPF3, NBPF9, NBR1, NCALD, NCAM1, NCAM2, NCAPD2, NCAPD3, NCAPG, NCAPG2, NCAPH, NCAPH2, NCBP1, NCBP2, NCBP2AS2, NCBP3,
NCCRP1, NCDN, NCEH1, NCF2, NCF4, NCK1, NCK2, NCKAP1L, NCKAP5L, NCKIPSD, NCLN, NCMAP, NCOA1, NCOA2, NCOA3, NCOA4, NCOA5, NCOA6, NCOA7, NCOR1, NCOR2, NCR3LG1, NCS1, NCSTN, NDC1,
NDC80, NDE1, NDEL1, NDFIP2, NDOR1, NDRG1, NDRG2, NDRG3, NDRG4, NDST1, NDST2, NDST3, NDUFA1, NDUFA10, NDUFA11, NDUFA12, NDUFA13, NDUFA2, NDUFA3, NDUFA5, NDUFA6, NDUFA7, NDUFA8, NDUFAB1, NDUFAF1,
NDUFAF2, NDUFAF3, NDUFAF4, NDUFAF5, NDUFAF6, NDUFAF7, NDUFAF8, NDUFB1, NDUFB10, NDUFB11, NDUFB2, NDUFB3, NDUFB4, NDUFB5, NDUFB6, NDUFB7, NDUFB8, NDUFB9, NDUFC1, NDUFC2, NDUFC2-KCTD14, NDUFS1, NDUFS2, NDUFS3, NDUFS4,
NDUFS5, NDUFS6, NDUFS7, NDUFS8, NDUFV1, NDUFV2, NDUFV3, NEBL, NECAB1, NECAB2, NECAB3, NECAP1, NECAP2, NECTIN1, NECTIN2, NECTIN3, NEDD1, NEDD4, NEDD4L, NEDD8, NEDD8-MDP1, NEDD9, NEGR1, NEIL1, NEIL2,
NEIL3, NEK1, NEK10, NEK11, NEK2, NEK3, NEK4, NEK5, NEK6, NEK7, NEK8, NEK9, NELFA, NELFB, NELFCD, NELFE, NELL2, NEMF, NEMP1, NEMP2, NENF, NEO1, NES, NET1, NETO2,
NEU1, NEU2, NEU3, NEU4, NEURL1, NEURL1B, NEURL2, NEURL3, NEURL4, NEUROD1, NEUROD4, NEUROG1, NEUROG2, NF1, NF2, NFAM1, NFASC, NFAT5, NFATC1, NFATC2IP, NFATC3, NFATC4, NFE2, NFE2L1, NFE2L2,
NFE2L3, NFIA, NFIB, NFIC, NFIL3, NFIX, NFKB1, NFKB2, NFKBIA, NFKBIB, NFKBID, NFKBIE, NFKBIL1, NFKBIZ, NFRKB, NFS1, NFU1, NFX1, NFXL1, NFYA, NFYB, NFYC, NGDN, NGEF, NGF,
NGFR, NGLY1, NGRN, NHEJ1, NHERF1, NHERF2, NHLRC1, NHLRC2, NHLRC3, NHLRC4, NHP2, NHS, NHSL1, NHSL2, NHSL3, NIBAN1, NIBAN2, NIBAN3, NICN1, NICOL1, NID1, NID2, NIF3L1, NIFK, NIM1K,
NIN, NINJ1, NINJ2, NIP7, NIPA1, NIPA2, NIPAL1, NIPAL2, NIPAL3, NIPBL, NIPSNAP1, NIPSNAP2, NIPSNAP3A, NISCH, NIT1, NIT2, NKAIN1, NKAIN2, NKAIN4, NKAP, NKAPD1, NKD1, NKD2, NKG7, NKIRAS1,
NKIRAS2, NKPD1, NKRF, NKTR, NKX2-1, NKX2-2, NKX2-8, NKX3-1, NKX3-2, NKX6-1, NKX6-3, NLE1, NLGN2, NLK, NLN, NLRC3, NLRC4, NLRC5, NLRP1, NLRP12, NLRP2, NLRP3, NLRX1, NMB, NMBR,
NMD3, NME1, NME2, NME3, NME6, NME7, NME9, NMNAT1, NMNAT3, NMRAL1, NMRK1, NMRK2, NMT1, NMT2, NNAT, NNT, NOA1, NOAZFP, NOB1, NOBOX, NOC2L, NOC3L, NOC4L, NOCT, NOD1,
NOD2, NODAL, NOG, NOL10, NOL11, NOL12, NOL3, NOL4, NOL4L, NOL6, NOL7, NOL8, NOL9, NOLC1, NOM1, NOMO2, NOMO3, NONO, NOP10, NOP14, NOP16, NOP2, NOP53, NOP56, NOP58,
NOP9, NOPCHAP1, NOS1AP, NOS2, NOS3, NOSIP, NOTCH1, NOTCH2, NOTCH2NLA, NOX4, NOX5, NOXA1, NOXO1, NPAS1, NPAS2, NPAS3, NPAS4, NPAT, NPC1, NPC1L1, NPC2, NPDC1, NPEPL1, NPEPPS, NPFFR1,
NPHP1, NPHP3, NPHP4, NPHS1, NPIPB2, NPL, NPLOC4, NPM1, NPM2, NPM3, NPNT, NPPB, NPR1, NPR3, NPRL2, NPRL3, NPTN, NPTX1, NPTX2, NPTXR, NPW, NPY1R, NQO1, NQO2, NR0B2,
NR1D1, NR1D2, NR1H2, NR1H3, NR1I3, NR2C1, NR2C2, NR2E1, NR2F1, NR2F2, NR2F6, NR3C1, NR3C2, NR4A1, NR4A2, NR4A3, NR5A1, NR6A1, NRARP, NRAS, NRBF2, NRBP1, NRBP2, NRDC, NRDE2,
NREP, NRF1, NRG1, NRG4, NRGN, NRIP1, NRIP3, NRL, NRM, NRN1, NRP1, NRP2, NRROS, NRSN2, NRXN1, NRXN2, NSA2, NSD1, NSD2, NSD3, NSDHL, NSFL1C, NSG1, NSG2, NSL1,
NSMAF, NSMCE1, NSMCE2, NSMCE3, NSMCE4A, NSMF, NSRP1, NSUN2, NSUN3, NSUN4, NSUN5, NSUN6, NSUN7, NT5C, NT5C1A, NT5C1B, NT5C2, NT5C3A, NT5DC1, NT5DC2, NT5DC3, NT5E, NT5M, NTAN1, NTAQ1,
NTF3, NTHL1, NTM, NTMT1, NTN1, NTN4, NTNG1, NTNG2, NTPCR, NTRK1, NTRK2, NTRK3, NTS, NTSR1, NUAK2, NUB1, NUBP1, NUBP2, NUBPL, NUCB1, NUCB2, NUCKS1, NUCLEOLIN, NUDC, NUDCD1,
NUDCD2, NUDCD3, NUDT1, NUDT13, NUDT14, NUDT15, NUDT16, NUDT16L1, NUDT17, NUDT18, NUDT19, NUDT2, NUDT21, NUDT22, NUDT3, NUDT4, NUDT4B, NUDT5, NUDT6, NUDT7, NUDT8, NUDT9, NUF2, NUFIP1, NUFIP2,
NUMA1, NUMB, NUMBL, NUP107, NUP133, NUP153, NUP155, NUP160, NUP188, NUP205, NUP210, NUP210L, NUP214, NUP37, NUP42, NUP43, NUP50, NUP54, NUP58, NUP62, NUP85, NUP88, NUP93, NUP98, NUPR1,
NUPR2, NUS1, NUSAP1, NUTF2, NUTM1, NVL, NWD1, NXF1, NXF3, NXN, NXPE3, NXPH1, NXPH4, NXT1, NXT2, NYAP1, OAF, OARD1, OAS1, OAS2, OAS3, OASL, OAT, OAZ1, OAZ2,
OAZ3, OBI1, OBSCN, OBSCN-AS1, OBSL1, OCC1, OCEL1, OCIAD1, OCLN, OCRL, OCSTAMP, ODAD1, ODAD2, ODAD3, ODAD4, ODC1, ODF2, ODF2L, ODR4, OFCC1, OFD1, OGA, OGDH, OGDHL, OGFOD1,
OGFOD2, OGFOD3, OGFR, OGFRL1, OGG1, OGT, OIP5, OLA1, OLFM1, OLFM2, OLFML2B, OLIG1, OLR1, OMA1, OMP, ONECUT1, ONECUT2, ONECUT3, OOEP, OPA1, OPA3, OPHN1, OPLAH, OPN3, OPN5,
OPRK1, OPRL1, OPRM1, OPTN, OR10G4, OR1M1, OR2F1, OR3A2, OR4K2, OR52L1, OR5AK2, OR8S1, ORAI1, ORAI2, ORAI3, ORC1, ORC2, ORC3, ORC4, ORC5, ORC6, ORM1, ORM2, ORMDL1, ORMDL2,
ORMDL3, OS9, OSBP2, OSBPL10, OSBPL11, OSBPL1A, OSBPL2, OSBPL3, OSBPL5, OSBPL6, OSBPL7, OSBPL8, OSBPL9, OSCAR, OSCP1, OSER1, OSGEP, OSGEPL1, OSGIN1, OSGIN2, OSM, OSMR, OSR1, OSR2, OST4,
OSTF1, OSTM1, OTOP1, OTOP2, OTUB1, OTUB2, OTUD1, OTUD3, OTUD4, OTUD5, OTUD6B, OTUD7A, OTUD7B, OTULIN, OTULINL, OTX1, OVCA2, OVGP1, OVOL1, OVOL2, OXA1L, OXCT1, OXLD1, OXNAD1, OXR1,
OXSM, OXSR1, OXT, P2RX1, P2RX2, P2RX4, P2RX5, P2RX6, P2RX7, P2RY14, P2RY2, P2RY6, P2RY8, P3H1, P3H3, P3H4, P3R3URF, P3R3URF-PIK3R3, P4HA1, P4HA2, P4HA3, P4HB, P4HTM, PA2G4, PAAF1,
PAAT, PABIR1, PABIR2, PABPC1, PABPC1L, PABPC4, PABPC4L, PABPN1, PACC1, PACRG, PACRGL, PACS1, PACS2, PACSIN1, PACSIN2, PACSIN3, PADI1, PADI2, PAF1, PAFAH1B1, PAFAH1B2, PAFAH1B3, PAFAH2, PAG1, PAGR1,
PAH, PAICS, PAIP1, PAIP2, PAK1, PAK2, PAK3, PAK4, PAK6, PALB2, PALD1, PALLD, PALM, PALM2AKAP2, PALM3, PALMD, PALS1, PALS2, PAM, PAM16, PAN2, PAN3, PANK1, PANK2, PANK3,
PANK4, PANO1, PANX1, PANX2, PAOX, PAPLN, PAPOLA, PAPOLB, PAPOLG, PAPSS1, PAQR3, PAQR4, PAQR7, PAQR8, PAQR9, PARD3, PARD6A, PARD6B, PARG, PARK7, PARL, PARM1, PARN, PARP1, PARP10,
PARP11, PARP12, PARP14, PARP16, PARP2, PARP3, PARP4, PARP6, PARP8, PARP9, PARPBP, PARS2, PARVB, PARVG, PASK, PATJ, PATL1, PATL2, PATZ1, PAWR, PAX2, PAX3, PAX5, PAX6, PAX8,
PAX9, PAXBP1, PAXIP1, PAXX, PBDC1, PBK, PBLD, PBRM1, PBX2, PBX3, PC, PCBD1, PCBD2, PCBP1, PCBP2, PCBP3, PCBP4, PCCA, PCCB, PCDH1, PCDH12, PCDH17, PCDH7, PCDH9, PCDHA1,
PCDHB2, PCDHGA6, PCDHGA8, PCDHGB7, PCDHGC3, PCED1A, PCED1B, PCF11, PCGF1, PCGF2, PCGF3, PCGF5, PCGF6, PCID2, PCIF1, PCK1, PCK2, PCLAF, PCM1, PCMT1, PCMTD1, PCMTD2, PCNA, PCNP, PCNT,
PCNX1, PCNX2, PCNX3, PCNX4, PCOLCE, PCOLCE2, PCP4, PCSK1, PCSK4, PCSK5, PCSK6, PCSK7, PCSK9, PCTP, PCYOX1, PCYOX1L, PCYT1A, PCYT2, PDAP1, PDCD1, PDCD10, PDCD11, PDCD2, PDCD2L, PDCD4,
PDCD5, PDCD6, PDCD6IP, PDCD7, PDCL, PDCL3, PDE10A, PDE11A, PDE12, PDE1B, PDE2A, PDE3A, PDE4A, PDE4B, PDE4C, PDE4D, PDE4DIP, PDE5A, PDE6B, PDE6D, PDE7A, PDE8A, PDE8B, PDE9A, PDF,
PDGFA, PDGFB, PDGFD, PDGFRA, PDGFRB, PDGFRL, PDHA1, PDHB, PDHX, PDIA2, PDIA3, PDIA4, PDIA5, PDIA6, PDIK1L, PDK1, PDK2, PDK3, PDK4, PDLIM1, PDLIM2, PDLIM3, PDLIM5, PDLIM7, PDP1,
PDP2, PDPK1, PDPN, PDPR, PDRG1, PDS5A, PDS5B, PDSS1, PDSS2, PDXDC1, PDXK, PDXP, PDZD11, PDZD2, PDZD7, PDZD8, PDZD9, PDZK1, PDZRN3, PEAK1, PEAK3, PEAR1, PEBP1, PEBP4, PECAM1,
PECR, PEDS1, PEDS1-UBE2V1, PEF1, PEG10, PELI1, PELI2, PELI3, PELP1, PEMT, PENK, PEPD, PER1, PER2, PER3, PERM1, PERP, PES1, PET100, PET117, PEX1, PEX10, PEX11A, PEX11B, PEX11G,
PEX12, PEX13, PEX14, PEX16, PEX19, PEX2, PEX26, PEX3, PEX39, PEX5, PEX5L, PEX6, PEX7, PFAS, PFDN1, PFDN2, PFDN4, PFDN5, PFDN6, PFKFB1, PFKFB2, PFKFB3, PFKFB4, PFKL, PFKM,
PFKP, PFN1, PFN2, PFN4, PGAM1, PGAM5, PGAP1, PGAP2, PGAP3, PGAP4, PGAP6, PGBD1, PGBD2, PGBD3, PGBD4, PGBD5, PGC, PGCKA1, PGD, PGF, PGGHG, PGGT1B, PGK1, PGLS, PGLYRP2,
PGM1, PGM2, PGM2L1, PGM3, PGM5, PGP, PGPEP1, PGPEP1L, PGRMC1, PGRMC2, PGS1, PHACTR1, PHACTR2, PHACTR3, PHACTR4, PHAF1, PHAX, PHB1, PHB2, PHC1, PHC2, PHC3, PHETA1, PHETA2, PHF1,
PHF10, PHF11, PHF12, PHF13, PHF14, PHF19, PHF2, PHF20, PHF20L1, PHF21A, PHF21B, PHF23, PHF24, PHF3, PHF5A, PHF6, PHF7, PHF8, PHGDH, PHIP, PHKA2, PHKB, PHKG1, PHKG2, PHLDA1,
PHLDA3, PHLDB1, PHLDB2, PHLDB3, PHLPP1, PHLPP2, PHOSPHO1, PHOSPHO2, PHOX2A, PHPT1, PHRF1, PHTF1, PHTF2, PHYH, PHYHIP, PHYKPL, PI16, PI4K2A, PI4K2B, PI4KA, PI4KB, PIAS1, PIAS2, PIAS3, PIAS4,
PIBF1, PICALM, PICK1, PIDD1, PIERCE1, PIERCE2, PIEZO1, PIEZO2, PIF1, PIGA, PIGB, PIGBOS1, PIGC, PIGF, PIGG, PIGH, PIGK, PIGL, PIGM, PIGN, PIGO, PIGP, PIGQ, PIGS, PIGT,
PIGU, PIGV, PIGW, PIGX, PIGY, PIGZ, PIH1D1, PIH1D2, PIK3AP1, PIK3C2A, PIK3C2B, PIK3C3, PIK3CA, PIK3CB, PIK3CD, PIK3CG, PIK3IP1, PIK3R1, PIK3R2, PIK3R3, PIK3R5, PIKFYVE, PILRA, PILRB, PIM1,
PIM2, PIM3, PIMREG, PIN1, PIN4, PINK1, PINLYP, PINX1, PIP4K2A, PIP4K2B, PIP4K2C, PIP4P1, PIP4P2, PIP5K1A, PIP5K1B, PIP5K1C, PIP5KL1, PIPOX, PISD, PITHD1, PITPNA, PITPNB, PITPNC1, PITPNM1, PITPNM2,
PITPNM3, PITRM1, PITX1, PITX2, PITX3, PIWIL2, PIWIL4, PJA1, PJA2, PJVK, PKD1, PKD1L2, PKD2, PKD2L2, PKDCC, PKHD1L1, PKIB, PKLR, PKM, PKMYT1, PKN1, PKN2, PKN3, PKNOX1, PKNOX2,
PKP1, PKP3, PKP4, PLA2G12A, PLA2G15, PLA2G1B, PLA2G2C, PLA2G2E, PLA2G3, PLA2G4B, PLA2G4C, PLA2G4D, PLA2G6, PLAA, PLAAT3, PLAAT4, PLAAT5, PLAC8, PLAG1, PLAGL1, PLAGL2, PLAT, PLAU, PLAUR, PLB1,
PLBD2, PLCB1, PLCB2, PLCB3, PLCB4, PLCD1, PLCD3, PLCG1, PLCG2, PLCH1, PLCL1, PLCL2, PLCXD1, PLCXD2, PLD1, PLD2, PLD3, PLD5, PLD6, PLEC, PLEK, PLEK2, PLEKHA2, PLEKHA3, PLEKHA4,
PLEKHA6, PLEKHA7, PLEKHA8, PLEKHB1, PLEKHB2, PLEKHD1, PLEKHF1, PLEKHF2, PLEKHG1, PLEKHG2, PLEKHG3, PLEKHG4B, PLEKHG5, PLEKHG6, PLEKHH1, PLEKHH2, PLEKHH3, PLEKHJ1, PLEKHM1, PLEKHM2, PLEKHM3, PLEKHN1, PLEKHO1, PLEKHO2, PLG,
PLGRKT, PLIN1, PLIN2, PLIN3, PLIN4, PLIN5, PLK1, PLK2, PLK3, PLK4, PLK5, PLLP, PLOD1, PLOD2, PLOD3, PLP2, PLPBP, PLPP1, PLPP2, PLPP3, PLPP5, PLPP6, PLPPR1, PLPPR2, PLPPR3,
PLPPR5, PLRG1, PLS1, PLSCR1, PLSCR2, PLSCR3, PLSCR4, PLTP, PLVAP, PLXDC1, PLXNA2, PLXNA3, PLXNB1, PLXNB2, PLXNB3, PLXNC1, PLXND1, PM20D2, PMAIP1, PMEL, PMEPA1, PMF1, PMFBP1, PML, PMM1,
PMM2, PMPCA, PMPCB, PMS1, PMS2, PMVK, PNISR, PNKD, PNKP, PNLDC1, PNMA1, PNMA2, PNMA3, PNMA5, PNMA8A, PNMA8C, PNMT, PNN, PNO1, PNP, PNPLA1, PNPLA2, PNPLA6, PNPLA7, PNPLA8,
PNPO, PNPT1, PNRC1, PNRC2, POC1A, POC1B, POC1B-GALNT4, POC5, PODNL1, PODXL, PODXL2, POFUT1, POFUT2, POFUT3, POFUT4, POGK, POGLUT1, POGLUT3, POGZ, POLA1, POLA2, POLB, POLD1, POLD2, POLD3,
POLD4, POLDIP2, POLDIP3, POLE, POLE2, POLE3, POLE4, POLG, POLG2, POLH, POLI, POLK, POLL, POLM, POLN, POLQ, POLR1A, POLR1B, POLR1C, POLR1D, POLR1E, POLR1F, POLR1G, POLR1H, POLR2A,
POLR2B, POLR2C, POLR2D, POLR2E, POLR2F, POLR2G, POLR2H, POLR2I, POLR2J, POLR2J3, POLR2K, POLR2L, POLR2M, POLR3A, POLR3B, POLR3C, POLR3D, POLR3E, POLR3F, POLR3G, POLR3GL, POLR3H, POLR3K, POLRMT, POM121,
POM121C, POMC, POMGNT1, POMGNT2, POMK, POMP, POMT1, POMT2, POMZP3, PON1, PON2, PON3, POP1, POP4, POP5, POP7, POPDC1, POPDC2, POR, PORCN, POT1, POTEF, POU1F1, POU2AF1, POU2AF3,
POU2F1, POU2F2, POU3F1, POU3F2, POU4F1, POU4F3, POU5F1, POU6F1, PPA1, PPA2, PPAN, PPARA, PPARD, PPARG, PPARGC1A, PPARGC1B, PPAT, PPCDC, PPCS, PPDPF, PPEF1, PPFIA1, PPFIA3, PPFIA4, PPFIBP1,
PPFIBP2, PPHLN1, PPIA, PPIB, PPIC, PPID, PPIE, PPIF, PPIG, PPIH, PPIL1, PPIL2, PPIL3, PPIL4, PPIL6, PPIP5K2, PPL, PPM1A, PPM1B, PPM1D, PPM1E, PPM1F, PPM1G, PPM1H, PPM1J,
PPM1K, PPM1L, PPM1M, PPM1N, PPME1, PPOX, PPP1CA, PPP1CB, PPP1CC, PPP1R10, PPP1R11, PPP1R12A, PPP1R12B, PPP1R12C, PPP1R13B, PPP1R13L, PPP1R14B, PPP1R14C, PPP1R15A, PPP1R15B, PPP1R16A, PPP1R16B, PPP1R18, PPP1R2, PPP1R21,
PPP1R26, PPP1R27, PPP1R2B, PPP1R35, PPP1R36, PPP1R37, PPP1R3B, PPP1R3C, PPP1R3D, PPP1R3E, PPP1R3F, PPP1R7, PPP1R8, PPP1R9A, PPP1R9B, PPP2CA, PPP2CB, PPP2R1A, PPP2R1B, PPP2R2A, PPP2R2B, PPP2R2D, PPP2R3A, PPP2R3B, PPP2R3C,
PPP2R5A, PPP2R5B, PPP2R5C, PPP2R5D, PPP2R5E, PPP3CA, PPP3CB, PPP3CC, PPP3R1, PPP4C, PPP4R1, PPP4R2, PPP4R3A, PPP4R3B, PPP4R4, PPP5C, PPP5D1P, PPP6C, PPP6R1, PPP6R2, PPP6R3, PPRC1, PPT1, PPT2, PPTC7,
PPWD1, PQBP1, PRADC1, PRAF2, PRAG1, PRAM1, PRAME, PRAP1, PRC1, PRCC, PRCD, PRCP, PRDM1, PRDM10, PRDM11, PRDM12, PRDM15, PRDM16, PRDM2, PRDM4, PRDM8, PRDX1, PRDX2, PRDX3, PRDX4,
PRDX5, PRDX6, PREB, PRELID1, PRELID2, PRELID3A, PRELID3B, PREP, PREPL, PREX1, PREX2, PRF1, PRH1, PRICKLE1, PRICKLE2, PRICKLE3, PRICKLE4, PRIM1, PRIM2, PRIMA1, PRIMPOL, PRKAA1, PRKAB1, PRKAB2, PRKACA,
PRKACB, PRKAG1, PRKAG2, PRKAG3, PRKAR1A, PRKAR1B, PRKAR2A, PRKAR2B, PRKCA, PRKCB, PRKCD, PRKCE, PRKCG, PRKCH, PRKCI, PRKCQ, PRKCSH, PRKCZ, PRKD2, PRKD3, PRKDC, PRKG1, PRKN, PRKRA, PRKRIP1,
PRKX, PRLHR, PRLR, PRM2, PRM3, PRMT1, PRMT2, PRMT2IP, PRMT3, PRMT5, PRMT6, PRMT7, PRMT9, PRND, PRNP, PROB1, PROC, PROCA1, PROCR, PRODH2, PROKR1, PROM2, PRORP, PROS1, PROSER1,
PROSER2, PROSER3, PROX1, PROZ, PRP4K, PRPF18, PRPF19, PRPF3, PRPF31, PRPF38A, PRPF38B, PRPF39, PRPF4, PRPF40A, PRPF40B, PRPF6, PRPF8, PRPS2, PRPSAP1, PRPSAP2, PRR11, PRR12, PRR13, PRR14, PRR14L,
PRR16, PRR19, PRR23A, PRR23E, PRR29, PRR3, PRR34, PRR35, PRR4, PRR5, PRR5-ARHGAP8, PRR5L, PRR7, PRRC1, PRRC2A, PRRC2B, PRRC2C, PRRG2, PRRG3, PRRT1, PRRT1B, PRRT2, PRRT4, PRRX1, PRSS22,
PRSS23, PRSS27, PRSS35, PRSS36, PRSS42P, PRSS48, PRSS50, PRSS51, PRSS54, PRSS57, PRSS8, PRTFDC1, PRTG, PRTN3, PRUNE1, PRUNE2, PRXL2A, PRXL2B, PRXL2C, PSAP, PSAT1, PSCA, PSD, PSD2, PSD3,
PSD4, PSEN1, PSEN2, PSENEN, PSG8, PSIP1, PSKH1, PSMA1, PSMA2, PSMA3, PSMA4, PSMA5, PSMA6, PSMA7, PSMA8, PSMB1, PSMB10, PSMB2, PSMB3, PSMB4, PSMB5, PSMB6, PSMB7, PSMB8, PSMB9,
PSMC1, PSMC2, PSMC3, PSMC3IP, PSMC4, PSMC5, PSMC6, PSMD1, PSMD10, PSMD11, PSMD12, PSMD13, PSMD14, PSMD2, PSMD3, PSMD4, PSMD5, PSMD6, PSMD7, PSMD8, PSMD9, PSME1, PSME2, PSME3, PSME3IP1,
PSME4, PSMF1, PSMG1, PSMG2, PSMG3, PSMG4, PSORS1C1, PSPC1, PSPH, PSRC1, PSTK, PSTPIP1, PSTPIP2, PTAFR, PTAR1, PTBP1, PTBP2, PTBP3, PTCD1, PTCD2, PTCD3, PTCH1, PTCH2, PTCHD4, PTDSS1,
PTDSS2, PTEN, PTER, PTF1A, PTGDR, PTGER1, PTGER2, PTGER4, PTGES2, PTGES3, PTGES3L, PTGR2, PTGR3, PTGS1, PTGS2, PTH1R, PTHLH, PTK2, PTK2B, PTK6, PTK7, PTMA, PTMS, PTOV1, PTP4A1,
PTP4A2, PTP4A3, PTPA, PTPDC1, PTPMT1, PTPN1, PTPN11, PTPN12, PTPN14, PTPN18, PTPN2, PTPN20, PTPN21, PTPN22, PTPN23, PTPN3, PTPN4, PTPN5, PTPN6, PTPN7, PTPN9, PTPRA, PTPRB, PTPRCAP, PTPRE,
PTPRF, PTPRG, PTPRH, PTPRJ, PTPRK, PTPRM, PTPRN, PTPRN2, PTPRS, PTPRU, PTRH1, PTRH2, PTRHD1, PTS, PTTG1, PTTG1IP, PTX3, PTX4, PUDP, PUF60, PUM1, PUM2, PUM3, PURA, PURB,
PURG, PUS1, PUS10, PUS3, PUS7, PUS7L, PUSL1, PVALB, PVR, PWP1, PWP2, PWWP2A, PWWP2B, PWWP3A, PXK, PXMP2, PXMP4, PXN, PXT1, PXYLP1, PYCARD, PYCR1, PYCR2, PYCR3, PYGB,
PYGL, PYGM, PYGO2, PYM1, PYROXD1, PYROXD2, PYURF, PYY, QARS1, QDPR, QKI, QNG1, QPCTL, QPRT, QRFPR, QRICH1, QRICH2, QRSL1, QSER1, QSOX1, QSOX2, QTGAL, QTMAN, QTRT1, QTRT2,
R3HCC1, R3HCC1L, R3HDM1, R3HDM2, R3HDM4, RAB10, RAB11A, RAB11B, RAB11FIP1, RAB11FIP2, RAB11FIP3, RAB11FIP4, RAB11FIP5, RAB12, RAB14, RAB17, RAB18, RAB1A, RAB1B, RAB20, RAB21, RAB22A, RAB23, RAB24, RAB26,
RAB27A, RAB27B, RAB28, RAB29, RAB2A, RAB2B, RAB30, RAB31, RAB32, RAB33A, RAB33B, RAB34, RAB35, RAB37, RAB38, RAB39A, RAB3A, RAB3C, RAB3D, RAB3GAP1, RAB3GAP2, RAB3IL1, RAB3IP, RAB40B, RAB40C,
RAB42, RAB43, RAB44, RAB4A, RAB4B, RAB5A, RAB5B, RAB5C, RAB5IF, RAB6A, RAB7A, RAB7B, RAB8A, RAB8B, RAB9A, RABAC1, RABEP1, RABEP2, RABEPK, RABGAP1, RABGAP1L, RABGEF1, RABGGTA, RABGGTB, RABIF,
RABL2A, RABL2B, RABL6, RAC1, RAC2, RAC3, RACGAP1, RACK1, RAD1, RAD17, RAD18, RAD21, RAD21L1, RAD23A, RAD23B, RAD50, RAD51, RAD51B, RAD51C, RAD51D, RAD52, RAD54B, RAD54L, RAD9A, RAD9B,
RADIL, RAE1, RAET1E, RAET1G, RAF1, RAG1, RAG2, RAI1, RAI14, RALA, RALB, RALBP1, RALGAPA1, RALGAPA2, RALGAPB, RALGDS, RALGPS1, RALGPS2, RALY, RAMAC, RAMP1, RAMP3, RAN, RANBP1, RANBP10,
RANBP17, RANBP2, RANBP3, RANBP6, RANBP9, RANGAP1, RANGRF, RAP1B, RAP1GAP, RAP1GAP2, RAP1GDS1, RAP2A, RAP2B, RAP2C, RAPGEF1, RAPGEF2, RAPGEF3, RAPGEF5, RAPGEF6, RAPGEFL1, RAPH1, RAPSN, RARA, RARB, RARG,
RARRES1, RARS1, RARS2, RASA1, RASA2, RASA3, RASA4, RASAL1, RASAL2, RASAL3, RASD1, RASD2, RASEF, RASGEF1A, RASGEF1B, RASGEF1C, RASGRF1, RASGRP2, RASGRP3, RASGRP4, RASIP1, RASL10A, RASL10B, RASL11A, RASL12,
RASSF1, RASSF10, RASSF2, RASSF3, RASSF4, RASSF5, RASSF7, RASSF8, RAVER1, RB1, RB1CC1, RBAK, RBAK-RBAKDN, RBBP4, RBBP5, RBBP6, RBBP7, RBBP8, RBBP8NL, RBBP9, RBCK1, RBFA, RBFOX1, RBFOX2, RBFOX3,
RBIS, RBKS, RBL1, RBL2, RBM10, RBM12, RBM12B, RBM14, RBM15, RBM15B, RBM17, RBM18, RBM19, RBM20, RBM22, RBM23, RBM24, RBM25, RBM26, RBM27, RBM28, RBM33, RBM34, RBM38, RBM39,
RBM4, RBM42, RBM43, RBM45, RBM46, RBM47, RBM48, RBM4B, RBM5, RBM6, RBM7, RBMS1, RBMS3, RBMX, RBMX2, RBMXL1, RBP1, RBP4, RBP5, RBPJ, RBPJL, RBPMS, RBPMS2, RBSN, RBX1,
RC3H1, RC3H2, RCAN1, RCAN2, RCAN3, RCBTB1, RCBTB2, RCC1, RCC1L, RCC2, RCCD1, RCE1, RCHY1, RCL1, RCN1, RCN2, RCN3, RCOR1, RCOR2, RCOR3, RCSD1, RDH10, RDH11, RDH12, RDH13,
RDH14, RDM1, RDX, REC8, RECK, RECQL, RECQL4, RECQL5, REEP2, REEP3, REEP4, REEP5, REEP6, REL, RELA, RELB, RELCH, RELL1, RELL2, RELT, REN, RENBP, REPIN1, REPS1, REPS2,
RER1, RERE, RERG, RESF1, RESP18, REST, RETN, RETREG1, RETREG2, RETREG3, RETSAT, REV1, REV3L, REX1BD, REXO1, REXO2, REXO4, REXO5, RFC1, RFC2, RFC3, RFC4, RFC5, RFESD, RFFL,
RFK, RFLNA, RFNG, RFPL3, RFT1, RFTN1, RFWD3, RFX1, RFX2, RFX3, RFX5, RFX7, RFX8, RFXANK, RFXAP, RGCC, RGL1, RGL2, RGL3, RGL4, RGMA, RGMB, RGN, RGP1, RGPD8,
RGS10, RGS12, RGS14, RGS16, RGS19, RGS2, RGS3, RGS5, RGS9, RGS9BP, RHBDD1, RHBDD2, RHBDD3, RHBDF1, RHBDF2, RHBDL1, RHBDL3, RHCE, RHCG, RHEB, RHEBL1, RHEX, RHNO1, RHOA, RHOB,
RHOBTB1, RHOBTB2, RHOBTB3, RHOC, RHOD, RHOF, RHOG, RHOH, RHOQ, RHOT1, RHOT2, RHOU, RHOV, RHPN1, RIBC1, RIBC2, RIC1, RIC8A, RIC8B, RICTOR, RIDA, RIF1, RIGI, RILP, RILPL1,
RILPL2, RIMKLA, RIMKLB, RIMOC1, RIMS1, RIMS2, RIMS3, RIN1, RIN2, RIN3, RING1, RINL, RINT1, RIOK1, RIOK2, RIOK3, RIOX1, RIOX2, RIPK1, RIPK2, RIPK3, RIPK4, RIPOR1, RIPOR2, RIPOR3,
RIT1, RITA1, RLF, RLIG1, RLIM, RMC1, RMDN1, RMDN2, RMDN3, RMI1, RMI2, RMND1, RMND5A, RMND5B, RMP64, RNASE11, RNASE2, RNASE4, RNASEH1, RNASEH2A, RNASEH2B, RNASEH2C, RNASEK, RNASEK-C17orf49, RNASET2,
RND1, RND2, RND3, RNF10, RNF103, RNF11, RNF111, RNF113A, RNF113B, RNF114, RNF115, RNF121, RNF122, RNF123, RNF126, RNF128, RNF13, RNF130, RNF135, RNF138, RNF139, RNF14, RNF141, RNF144A, RNF144B,
RNF145, RNF146, RNF149, RNF151, RNF152, RNF157, RNF166, RNF167, RNF168, RNF169, RNF170, RNF180, RNF181, RNF187, RNF19A, RNF19B, RNF2, RNF20, RNF207, RNF208, RNF212, RNF213, RNF214, RNF215, RNF216,
RNF220, RNF222, RNF223, RNF224, RNF225, RNF227, RNF24, RNF25, RNF26, RNF31, RNF32, RNF34, RNF38, RNF39, RNF4, RNF40, RNF41, RNF43, RNF44, RNF5, RNF6, RNF7, RNF8, RNFT1, RNFT2,
RNGTT, RNH1, RNLS, RNMT, RNPEP, RNPEPL1, RNPS1, RO60, ROBO1, ROBO3, ROBO4, ROCK1, ROCK2, ROGDI, ROM1, ROMO1, ROPN1L, ROR2, RORA, RORB, RORC, ROS1, RP1, RP2, RP9,
RPA1, RPA2, RPA3, RPAIN, RPAP1, RPAP2, RPAP3, RPE, RPE65, RPF1, RPF2, RPGR, RPGRIP1, RPGRIP1L, RPH3A, RPH3AL, RPIA, RPL10, RPL10A, RPL11, RPL12, RPL13, RPL13A, RPL14, RPL15,
RPL17, RPL17-C18orf32, RPL18, RPL18A, RPL19, RPL21, RPL22, RPL22L1, RPL23, RPL23A, RPL24, RPL26, RPL26L1, RPL27, RPL27A, RPL28, RPL29, RPL3, RPL30, RPL31, RPL32, RPL34, RPL35, RPL35A, RPL36,
RPL36A, RPL36A-HNRNPH2, RPL36AL, RPL37, RPL37A, RPL38, RPL39, RPL39L, RPL3L, RPL4, RPL41, RPL5, RPL6, RPL7, RPL7A, RPL7L1, RPL8, RPL9, RPLP0, RPLP1, RPLP2, RPN1, RPN2, RPP14, RPP21,
RPP25L, RPP30, RPP38, RPP40, RPRD1A, RPRD1B, RPRD2, RPRM, RPS10, RPS10-NUDT3, RPS11, RPS12, RPS13, RPS14, RPS15, RPS15A, RPS16, RPS17, RPS18, RPS19, RPS19BP1, RPS2, RPS20, RPS21, RPS23,
RPS24, RPS25, RPS26, RPS27, RPS27A, RPS27L, RPS28, RPS29, RPS3, RPS3A, RPS4X, RPS4Y1, RPS5, RPS6, RPS6KA1, RPS6KA2, RPS6KA3, RPS6KA4, RPS6KA5, RPS6KB1, RPS6KB2, RPS6KC1, RPS6KL1, RPS7, RPS8,
RPS9, RPSA, RPTOR, RPUSD1, RPUSD2, RPUSD3, RPUSD4, RRAGA, RRAGB, RRAGC, RRAGD, RRAS, RRAS2, RRBP1, RREB1, RRM1, RRM2, RRM2B, RRN3, RRP1, RRP12, RRP15, RRP1B, RRP36, RRP7A,
RRP8, RRP9, RRS1, RSAD1, RSAD2, RSBN1, RSBN1L, RSF1, RSL1D1, RSL24D1, RSPH1, RSPH10B, RSPH10B2, RSPH14, RSPH3, RSPH4A, RSPH6A, RSPO1, RSPO2, RSPRY1, RSRC1, RSRC2, RSRP1, RSU1, RTBDN,
RTCA, RTCB, RTEL1, RTEL1-TNFRSF6B, RTF1, RTF2, RTKN, RTKN2, RTL10, RTL5, RTL6, RTL8A, RTL8C, RTN1, RTN2, RTN3, RTN4, RTN4IP1, RTN4R, RTN4RL1, RTN4RL2, RTP3, RTP4, RTRAF, RTTN,
RUBCN, RUBCNL, RUFY1, RUFY2, RUFY3, RUFY4, RUMY1, RUMY2, RUNDC1, RUNDC3A, RUNX1, RUNX1T1, RUNX2, RUNX3, RUSC1, RUSC2, RUSF1, RUVBL1, RUVBL2, RWDD1, RWDD2A, RWDD3, RWDD4, RXFP3, RXFP4,
RXRA, RXRB, RXRG, RXYLT1, RYBP, RYK, RYR1, S100A10, S100A11, S100A12, S100A13, S100A14, S100A16, S100A2, S100A3, S100A4, S100A5, S100A6, S100A8, S100A9, S100B, S100P, S100PBP, S1PR2, S1PR3,
S1PR4, S1PR5, SAA4, SAAL1, SAC3D1, SACK1A, SACK1C, SACK1D, SACK1E, SACK1F, SACK1G, SACK1H, SACM1L, SACS, SAE1, SAFB, SAFB2, SAG, SALL2, SALL4, SAMD10, SAMD11, SAMD13, SAMD14, SAMD15,
SAMD3, SAMD4A, SAMD4B, SAMD5, SAMD8, SAMHD1, SAMM50, SAMTOR, SANBR, SAP130, SAP18, SAP25, SAP30, SAP30BP, SAP30L, SAPCD2, SAR1A, SAR1B, SARAF, SARDH, SARM1, SARNP, SARS1, SARS2, SART1,
SART3, SASH3, SASS6, SAT1, SAT2, SATB1, SATB2, SAV1, SAXO1, SAXO2, SAXO4, SAXO5, SAXO6, SAYSD1, SBDS, SBF1, SBF2, SBNO1, SBNO2, SC5D, SCAF1, SCAF11, SCAF4, SCAF8, SCAI,
SCAMP1, SCAMP2, SCAMP3, SCAMP4, SCAMP5, SCAND1, SCAND3, SCAP, SCAPER, SCARA3, SCARB1, SCARB2, SCARF1, SCCPDH, SCD, SCD5, SCFD1, SCFD2, SCG2, SCG3, SCG5, SCGB1D2, SCGB2B2, SCGN, SCHIP1,
SCLT1, SCLY, SCMH1, SCML1, SCML2, SCML4, SCN1A, SCN1B, SCN2A, SCN3B, SCN4A, SCN4B, SCN8A, SCN9A, SCNM1, SCNN1A, SCNN1B, SCNN1D, SCNN1G, SCO1, SCO2, SCOC, SCP2, SCPEP1, SCRIB,
SCRN1, SCRN2, SCRN3, SCRT1, SCRT2, SCUBE1, SCUBE3, SCYGR10, SCYL1, SCYL2, SDAD1, SDC1, SDC2, SDC4, SDCBP, SDCBP2, SDCCAG8, SDE2, SDF2, SDF2L1, SDF4, SDHA, SDHAF1, SDHAF2, SDHAF3,
SDHAF4, SDHB, SDHC, SDHD, SDK1, SDK2, SDR39U1, SDR42E2, SDSL, SEC11A, SEC11C, SEC13, SEC14L1, SEC14L2, SEC14L4, SEC14L5, SEC14L6, SEC16A, SEC16B, SEC22A, SEC22B, SEC22C, SEC23A, SEC23B, SEC23IP,
SEC24A, SEC24B, SEC24C, SEC24D, SEC31A, SEC61A1, SEC61A2, SEC61B, SEC61G, SEC62, SEC63, SECISBP2, SECISBP2L, SECTM1, SEH1L, SEL1L, SEL1L2, SEL1L3, SELENOF, SELENOH, SELENOI, SELENOK, SELENOM, SELENON, SELENOO,
SELENOP, SELENOS, SELENOT, SELENOW, SELPLG, SEM1, SEMA3A, SEMA3B, SEMA3C, SEMA3D, SEMA3E, SEMA3F, SEMA3G, SEMA4A, SEMA4B, SEMA4C, SEMA4D, SEMA4F, SEMA4G, SEMA5B, SEMA6A, SEMA6B, SEMA6C, SEMA7A, SENP1,
SENP2, SENP3, SENP3-EIF4A1, SENP5, SENP6, SENP7, SENP8, SEPHS1, SEPSECS, SEPTIN1, SEPTIN10, SEPTIN11, SEPTIN2, SEPTIN3, SEPTIN5, SEPTIN7, SEPTIN8, SEPTIN9, SERAC1, SERBP1, SERF2, SERGEF, SERHL2, SERINC1, SERINC2,
SERINC3, SERINC4, SERINC5, SERP1, SERPINA1, SERPINA10, SERPINA11, SERPINA12, SERPINA3, SERPINA5, SERPINA6, SERPINA7, SERPINB1, SERPINB6, SERPINB8, SERPINB9, SERPINC1, SERPINE1, SERPINE2, SERPINE3, SERPINF1, SERPINF2, SERPINH1, SERPINI1, SERTAD1,
SERTAD2, SERTAD3, SESN1, SESN2, SESN3, SESTD1, SET, SETBP1, SETD1A, SETD1B, SETD2, SETD3, SETD4, SETD5, SETD6, SETD7, SETD9, SETDB1, SETDB2, SETMAR, SETSIP, SETX, SEZ6, SEZ6L2, SF1,
SF3A1, SF3A2, SF3A3, SF3B1, SF3B2, SF3B3, SF3B4, SF3B5, SF3B6, SFI1, SFMBT1, SFMBT2, SFPQ, SFR1, SFRP4, SFSWAP, SFT2D1, SFT2D2, SFT2D3, SFTA2, SFTPB, SFXN1, SFXN2, SFXN3, SFXN4,
SFXN5, SGCB, SGCE, SGIP1, SGK1, SGK2, SGK3, SGMS1, SGMS2, SGO1, SGO2, SGPL1, SGPP1, SGSH, SGSM1, SGSM2, SGSM3, SGTA, SGTB, SH2B1, SH2B2, SH2B3, SH2D2A, SH2D3A, SH2D3C,
SH2D4A, SH2D5, SH2D6, SH2D7, SH3BGR, SH3BGRL2, SH3BGRL3, SH3BP1, SH3BP2, SH3BP4, SH3BP5, SH3BP5L, SH3D19, SH3GL1, SH3GLB1, SH3GLB2, SH3KBP1, SH3PXD2A, SH3PXD2B, SH3RF1, SH3RF2, SH3RF3, SH3TC1, SH3TC2, SH3YL1,
SHANK1, SHANK2, SHANK3, SHARPIN, SHB, SHBG, SHC1, SHC2, SHC3, SHC4, SHCBP1, SHCBP1L, SHD, SHE, SHF, SHFL, SHH, SHISA2, SHISA5, SHISAL2A, SHKBP1, SHLD1, SHLD2, SHLD3, SHMT1,
SHMT2, SHOC2, SHOX, SHOX2, SHPK, SHPRH, SHQ1, SHROOM1, SHTN1, SIAE, SIAH1, SIAH2, SIDT2, SIGIRR, SIGLEC10, SIGLEC12, SIGLEC15, SIGLEC6, SIGLEC7, SIGLECL1, SIGMAR1, SIK2, SIK3, SIKE1, SIL1,
SIM1, SIM2, SIMC1, SIN3A, SIN3B, SINHCAF, SIPA1, SIPA1L1, SIPA1L3, SIRAL1, SIRAL2, SIRPA, SIRPB1, SIRPB2, SIRT1, SIRT2, SIRT3, SIRT4, SIRT5, SIRT6, SIRT7, SIVA1, SIX1, SIX4, SIX5
